GO term: cortisol metabolic process
Species: Macaca mulatta
Database: Gene Ontology annotations
Description: The chemical reactions and pathways involving cortisol, the steroid hormone 11-beta-17,21-trihydroxypregn-4-ene-3,20-dione. Cortisol is synthesized from cholesterol in the adrenal gland and controls carbohydrate, fat and protein metabolism and has anti-inflammatory properties.
Identifier: GO:0034650
Synonyms: cortisol metabolism
Parent terms: is a glucocorticoid metabolic process; is a primary alcohol metabolic process; is a ketone metabolic process; is a olefinic compound metabolic process; is a tertiary alcohol metabolic process
Child terms with annotated genes: cortisol biosynthetic process (5)
Aspect: biological process
Evidence codes: IBA biological aspect of ancestor; IEA electronic annotation

Genes annotated directly (4):
- CYP11A1 (cytochrome P450 family 11 subfamily A member 1): involved in, IBA
- CYP11B1 (cytochrome P450 family 11 subfamily B member 1): involved in, IBA
- CYP11B2 (cytochrome P450 family 11 subfamily B member 2): involved in, IBA
- HSD11B2 (hydroxysteroid 11-beta dehydrogenase 2): involved in, IEA

Further genes annotated to more specific terms (3):
- CYP17A1 (cytochrome P450 family 17 subfamily A member 1)
- CYP21A2 (cytochrome P450 family 21 subfamily A member 2)
- CACNA1H (calcium voltage-gated channel subunit alpha1 H)
